protein N-linked glycosylation (GO:0006487)
Caenorhabditis elegans, WormEnrichr library GO Biological Process AutoRIF

Set type: genes linked to the term through PubMed papers that mention both

Genes (20):
ptc-2, ltah-1.1, stt-3, gar-3, Y8A9A.2, ribo-1, hex-5, hex-3, fshr-1, vha-19, hex-1, algn-7, alfa-1, ptc-1, fut-6, jamp-1, fut-1, fut-8, hex-4, hex-2
